# Fosl2

Organism: Mus musculus
Source: miEAA, miRTarBase mature

microRNAs (7):
mmu-miR-320-3p, mmu-miR-329-3p, mmu-miR-362-3p, mmu-miR-466q, mmu-miR-615-3p, mmu-miR-743a-3p, mmu-miR-743b-3p
